PLEK
Homo sapiens, Harmonizome dataset Pathway Commons Protein-Protein Interactions

pleckstrin.  (NCBI Entrez Gene Database, 5341)

Link: http://www.ncbi.nlm.nih.gov/gene/5341
Set type: interacting protein
Association: protein-protein associations from low-throughput or high-throughput protein-protein interaction data
Measurement: association by data aggregation

Genes (13):
INPP5A, UBC, MSN, CAVIN2, ACTN1, PRKCA, PF4, TGFBR1, HSD17B4, F13A1, RDX, THBS1, ACVR1
